IKZF1 21737484 CHIPCHIP HCT116 HUMAN
Homo sapiens, ChEA3, literature ChIP-seq library

Content: genes bound by the factor in one published ChIP-seq study

Putative targets (139):
LMAN1L, RFT1, MARK2, CAMK2A, MRPS14, PMF1, GTF2I, B3GALT4, IL34, ATP1A4, AKR1E2, PTH1R, MTCH1, CAPN12, GRIN2C, CTTNBP2, POU2F2, HES7, SH3BP1, PRDM12, CHRAC1, PTCHD1, LY6G5B, FAM43A, ZSWIM8,
IKBKB, HCN2, ATP6V0B, SLC52A2, PHC2, SCUBE3, SOCS5, PLXDC2, MUC4, PTPN6, ARHGAP30, MEGF11, KMT5C, ARHGEF3, RAB23, SNCA, FTSJ1, RGS7, IRX1, HIRIP3, SLC25A35, SIGLEC6, RIPK2, RBP1, DCHS2,
CHRND, ERC2, TRPV2, SLC4A3, EGR1, CACNG8, DDX51, KCNJ14, ZNF347, CALD1, SLC39A4, PTGIR, FXYD6, PPT2, NHLH1, LHX2, CTNS, PRKCG, CALN1, KHNYN, PITPNM1, PTPN18, PPP1R3B, CLCN2, NFKBIE,
CRYBA2, KCNC3, PCNP, DNAAF11, PRKCD, GABBR1, COCH, RPL35A, EMILIN3, CGGBP1, METTL21A, SPIB, KCNK2, IRF5, MEIS2, CCR6, GPX3, CYP26B1, GUCA2A, SORBS3, WNK3, ENO2, PRKAR2B, NPR1, CDRT4,
PDGFRB, RUNX3, NLGN3, TP53I13, INCA1, GPX7, TMEM184A, L1CAM, EPHA10, TMEM92, BMP1, KCNK4, AIF1, NISCH, ANOS1, DNAJC10, SLC4A2, RRM2, CDS1, RAET1L, GPR101, ADAMTS9, KRT7, HTR4, LCT,
KCNN2, HIGD1A, TUBB, SLC18A3, PGD, PADI3, RAB11A, GRM2, GDF10, IL6R, KDM3A, SLC1A4, ATP2B4, SSC4D
